# Mature B-Cell Non-Hodgkin Lymphoma

Organism: Homo sapiens
Source: Enrichr library DisGeNET
Set type: genes associated with a disease
Resource: https://www.disgenet.org

Genes (16):
AICDA BCL6 CCND1 CD274 CDKN1A CEBPA CHEK1 EIF4EBP1 FANCB IGH IRF4 PAX5 PER2 PIM2 TFF3 WEE1
